Splat_389, allen brain
Homo sapiens, Human Reference Atlas ASCT+B tables

Located in: brain
Organ: allen brain
References: Siletti, Kimberly et al. 2022. "Transcriptomic diversity of cell types across the adult human brain." bioRxiv. https://doi.org/10.1101/2022.10.12.511898; https://doi.org/10.1101/2022.10.12.511898

Gene markers (3):
GATA3, DACH1, FIGN
